Disease: Huntington's disease
Species: Saccharomyces cerevisiae S288C
Database: Alliance of Genome Resources disease annotations
Description: A neurodegenerative disease that has material basis in autosomal dominant inheritance and is characterized by unwanted choreatic movements, behavioral and psychiatric disturbances and dementia and has material basis in expansion of CAG triplet repeats (glutamine) resulting in neuron degeneration affecting muscle coordination, cognitive abilities.
Identifier: DOID:12858
Synonyms: HD; Huntington's chorea; Huntington chorea; Huntington Chronic Progressive Hereditary Chorea; Huntington disease; juvenile Huntington disease
Parent terms: is a choreatic disease; is a dementia; is a cognitive disorder; is a basal ganglia disease; is a Nervous System Heredodegenerative Disorders
Evidence codes: IEA electronic annotation; IMP mutant phenotype; ISS sequence or structural similarity

Associated genes (45):
- AKR1 (palmitoyltransferase AKR1): implicated via orthology, IEA based on Zdhhc13 (Mmu), Zdhhc17 (Mmu)
- AKR2 (putative palmitoyltransferase AKR2): implicated via orthology, IEA based on Zdhhc13 (Mmu), Zdhhc17 (Mmu)
- ATG18 (phosphoinositide binding protein ATG18): implicated via orthology, IEA based on atg-18 (Cel)
- ATG21 (Atg21p): implicated via orthology, IEA based on atg-18 (Cel)
- BNA1 (3-hydroxyanthranilate 3,4-dioxygenase): implicated via orthology, IEA based on Haao (Rno)
- BNA6 (nicotinate-nucleotide diphosphorylase (carboxylating)): implicated via orthology, IEA based on Qprt (Rno)
- BZZ1 (Bzz1p): marker via orthology, IEA based on TRIP10 (Hsa)
- COX2 (cytochrome c oxidase subunit 2): marker via orthology, IEA based on MT-CO2 (Hsa)
- CTA1 (catalase A): marker via orthology, IEA based on Cat (Rno)
- CTT1 (catalase T): marker via orthology, IEA based on Cat (Rno)
- CYC1 (cytochrome c isoform 1): marker via orthology, IEA based on CYCS (Hsa)
- CYC7 (cytochrome c isoform 2): marker via orthology, IEA based on CYCS (Hsa)
- FPR2 (peptidylprolyl isomerase family protein FPR2): implicated, ISS based on FKBP2 (Hsa) PMID:14657499
- FRQ1 (frequenin): marker via orthology, IEA based on HPCA (Hsa)
- FZO1 (mitofusin): implicated via orthology, IEA based on Marf (Dme)
- GLN1 (glutamate--ammonia ligase): implicated via orthology, IEA based on GLUL (Hsa)
- GLR1 (glutathione-disulfide reductase GLR1): marker via orthology, IEA based on Gsr (Rno)
- GSH2 (glutathione synthase): implicated, ISS based on GSS (Hsa) PMID:14657499
- HLJ1 (type I HSP40 co-chaperone HLJ1): implicated, ISS based on DNAJA2 (Hsa) PMID:14657499
- HSF1 (stress-responsive transcription factor HSF1): implicated via orthology, IEA based on HSF1 (Hsa)
- HST1 (histone deacetylase HST1): marker via orthology, IEA based on SIRT1 (Hsa)
- IKS1 (protein kinase IKS1): implicated via orthology, IEA based on EIF2AK2 (Hsa)
- JHD2 (histone demethylase): marker via orthology, IEA based on KDM5C (Hsa)
- NHP10 (Nhp10p): implicated via orthology, IEA based on TFAM (Hsa)
- NPL3 (mRNA-binding protein NPL3): marker via orthology, IEA based on SRSF6 (Hsa)
- PDE2 (3',5'-cyclic-nucleotide phosphodiesterase PDE2): implicated via orthology, IEA based on Pde9a (Rno)
- POR1 (porin POR1): implicated via orthology, IEA based on porin (Dme)
- POR2 (putative porin POR2): implicated via orthology, IEA based on porin (Dme)
- PRE3 (proteasome core particle subunit beta 1): marker via orthology, IEA based on PSMB9 (Hsa)
- RRS1 (ribosome biogenesis protein RRS1): implicated, IMP PMID:15135061; ISS based on RRS1 (Hsa) PMID:15135061
- SAC6 (fimbrin): implicated, ISS based on LCP1 (Hsa), PLS3 (Hsa) PMID:16115810
- SIN3 (transcriptional regulator SIN3): marker via orthology, IEA based on SIN3A (Hsa)
- SIR2 (NAD-dependent histone deacetylase SIR2): marker via orthology, IEA based on SIRT1 (Hsa)
- SIS1 (type II HSP40 co-chaperone SIS1): implicated via orthology, IEA based on DNAJB1 (Hsa), DnaJ-1 (Dme)
- SKO1 (Sko1p): marker via orthology, IEA based on ATF2 (Hsa)
- SNF1 (AMP-activated serine/threonine-protein kinase catalytic subunit SNF1): implicated via orthology, IEA based on PRKAA1 (Hsa)
- SNT1 (Snt1p): marker via orthology, IEA based on NCOR1 (Hsa)
- SPT15 (TATA-binding protein): marker via orthology, IEA based on TBP (Hsa)
- SSA1 (Hsp70 family ATPase SSA1): implicated via orthology, IEA based on Hsc70-4 (Dme)
- SSA2 (Hsp70 family chaperone SSA2): implicated via orthology, IEA based on Hsc70-4 (Dme)
- SSA3 (Hsp70 family ATPase SSA3): implicated via orthology, IEA based on Hsc70-4 (Dme)
- SSA4 (Hsp70 family chaperone SSA4): implicated via orthology, IEA based on Hsc70-4 (Dme)
- SSE1 (adenyl-nucleotide exchange factor SSE1): implicated via orthology, IEA based on HSPA4L (Hsa), Hsp110 (Dme)
- SSE2 (adenyl-nucleotide exchange factor SSE2): implicated via orthology, IEA based on HSPA4L (Hsa), Hsp110 (Dme)
- UGA1 (4-aminobutyrate transaminase): implicated via orthology, IEA based on ABAT (Hsa), Abat (Rno)
